fumarate transmembrane transporter activity
Mus musculus, Gene Ontology annotations

Enables the transfer of fumarate from one side of a membrane to the other. Fumarate is a key intermediate in metabolism and is formed in the TCA cycle from succinate and converted into malate.

Identifier: GO:0015138
Parent terms: is a C4-dicarboxylate transmembrane transporter activity
Aspect: molecular function
Evidence codes: IBA biological aspect of ancestor; IEA electronic annotation; ISO sequence orthology; ISS sequence or structural similarity

Genes annotated directly (1):
- Slc13a2 (solute carrier family 13 (sodium-dependent dicarboxylate transporter), member 2): enables, ISS; IBA; ISO; IEA
